# super elongation complex

Organism: Homo sapiens
Source: Gene Ontology annotations
Aspect: cellular component
Evidence codes: IBA biological aspect of ancestor; IDA direct assay; IEA electronic annotation

A transcription elongation factor complex that increases the overall rate of RNA polymerase II transcription elongation by suppressing transient polymerase pausing. At minimum, the complex contains a transcription factor of the ELL family, an EAF protein, and an AFF family protein or distant relative and most likely also P-TEFb and AF9 or ENL. The complex is conserved from yeast to humans. In Schizosaccharomyces pombe it contains Ell1, Eaf1, and Ebp1, but it is absent from S. cerevisiae.

Genes annotated directly (5):
- AFF1 (ALF transcription elongation factor 1): part of, IDA PMID:20159561; IBA
- EAF1 (ELL associated factor 1): part of, IEA
- AFF4 (ALF transcription elongation factor 4): part of, IBA
- AFF3 (ALF transcription elongation factor 3): part of, IBA
- EAF2 (ELL associated factor 2): part of, IEA

Shown not to apply (1):
- AFF2 (ALF transcription elongation factor 2): part of, IBA

Identifier: GO:0032783
Parent terms: is a transcription elongation factor complex
